microRNA set: COLCA1
Species: Homo sapiens
Database: miEAA, miRTarBase mature

microRNAs (22):
- hsa-miR-1288-5p
- hsa-miR-1910-3p
- hsa-miR-2861
- hsa-miR-3160-3p
- hsa-miR-3612
- hsa-miR-4252
- hsa-miR-4330
- hsa-miR-4487
- hsa-miR-455-3p
- hsa-miR-4695-5p
- hsa-miR-4756-3p
- hsa-miR-5100
- hsa-miR-5186
- hsa-miR-558
- hsa-miR-5694
- hsa-miR-6499-3p
- hsa-miR-650
- hsa-miR-6511a-5p
- hsa-miR-6516-5p
- hsa-miR-665
- hsa-miR-6777-3p
- hsa-miR-6840-3p
